Gene list: PMC1479345 F5
Species: Homo sapiens
Database: Enrichr library PFOCR Pathways 2023
Study: PMC1479345
Set type: genes read from a pathway figure of a published paper
Resource: https://pfocr.wikipathways.org/

Genes (9):
- OAT (ornithine aminotransferase)
- SF3A2 (splicing factor 3a subunit 2)
- DVL2 (dishevelled segment polarity protein 2)
- SF3A1 (splicing factor 3a subunit 1)
- PLK1 (polo like kinase 1)
- TCF7 (transcription factor 7)
- TUBB3 (tubulin beta 3 class III)
- TFE3 (transcription factor binding to IGHM enhancer 3)
- DCT (dopachrome tautomerase)
